Vertebral, Cardiac, Renal, and Limb Defects Syndrome 2
Rattus norvegicus, Rat Genome Database disease ontology annotations

An autosomal recessive congenital malformation syndrome characterized by vertebral segmentation abnormalities, congenital cardiac defects, renal, and distal mild limb defects.(OMIM)

Identifier: DOID:9003412
Synonyms: congenital NAD deficiency disorder 2; KYNURENINASE DEFICIENCY, COMPLETE; VCRL2
Parent terms: is a Vertebral, Cardiac, Renal, and Limb Defects Syndromes; is a amino acid metabolic disorder
Evidence codes: ISO sequence orthology

Genes annotated directly (1):
- Kynu (kynureninase): ISO from OMIM; ISO from ClinVar PMID:17334708
